Factor: TRPS1 (transcriptional repressor GATA binding 1) (part 10 of 14)
Species: Homo sapiens
Database: GTRD 20.06
Method: at least one ChIP-seq meta-cluster of the factor in the promoter, -1000 to +100 bp from the transcription start site

Bound genes, continued:
LINC02873, LINC02875, LINC02882, LINC02889, LINC02891, LINC02893, LINC02897, LINC02898, LINC02899, LINC02901, LINC02902, LINC02907, LINC02908, LINC02912, LINC02914, LINC02915, LINC02925, LINC02927, LINC02930, LINC02931, LINC02932, LINC02936, LINC02941, LINC02944, LINC02945,
LINC02947, LINC02950, LINC02953, LINC02955, LINC02957, LINC02958, LINC02961, LINC02963, LINC02965, LINC02971, LINC02980, LINC02981, LINC02982, LINC02983, LINC02984, LINC02985, LINC02987, LINC02990, LINC02991, LINC02997, LINC03002, LINC03007, LINC03008, LINC03009, LINC03011,
LINC03013, LINC03014, LINC03015, LINC03016, LINC03017, LINC03020, LINC03025, LINC03033, LINC03034, LINC03036, LINC03040, LINC03041, LINC03042, LINC03043, LINC03048, LINC03050, LINC03052, LINC03053, LINC03057, LINC03062, LINC03063, LINC03064, LINC03065, LINC03066, LINC03082,
LINC03095, LINC03099, LINC03100, LINC03102, LINC03109, LINC03122, LINC03125, LINC03126, LINC03133, LINC03135, LINC03140, LINC03143, LINC03146, LINC03224, LINC03227, LINC03234, LINC03235, LINGO1, LINGO1-AS1, LINGO1-AS2, LINGO1-AS3, LINS1, LIPA, LIPC, LIPC-AS1,
LIPE, LIPG, LIPH, LIPT1, LIPT2, LIPT2-AS1, LITAF, LITAFD, LITATS1, LIX1L, LIX1L-AS1, LKAAEAR1, LL0XNC01-250H12.3, LLGL1, LLGL2, LLPH, LLPH-DT, LMAN1, LMAN1L, LMAN2, LMAN2L, LMBR1, LMBR1L, LMBRD1, LMBRD2,
LMCD1, LMF1, LMF2, LMLN, LMNA, LMNB1, LMNB1-DT, LMNB2, LMNTD1, LMNTD2, LMNTD2-AS1, LMO1, LMO2, LMO3, LMO4, LMO7, LMO7-AS1, LMOD1, LMOD2, LMTK1, LMTK2, LMTK3, LMX1A, LMX1B, LMX1B-DT,
LNC-LBCS, LNC-RHL1, LNCARSR, LNCATV, LNCBRM, LNCMB1, LNCOC1, LNCOG, LNCPRESS1, LNCROPM, LNCTAM34A, LNP1, LNPEP, LNPK, LNX1, LNX1-AS1, LNX1-AS2, LNX2, LOC100128079, LOC100128093, LOC100128293, LOC100128334, LOC100128362, LOC100128548, LOC100128610,
LOC100128674, LOC100128770, LOC100128833, LOC100128993, LOC100129215, LOC100129422, LOC100129434, LOC100129554, LOC100129573, LOC100129616, LOC100129774, LOC100129844, LOC100129847, LOC100130018, LOC100130177, LOC100130268, LOC100130357, LOC100130548, LOC100130587, LOC100130612, LOC100130748, LOC100130801, LOC100130881, LOC100131425, LOC100131465,
LOC100131496, LOC100131785, LOC100131939, LOC100132078, LOC100132669, LOC100132857, LOC100132977, LOC100133029, LOC100133102, LOC100133127, LOC100133225, LOC100133252, LOC100271832, LOC100286997, LOC100287014, LOC100287148, LOC100287243, LOC100287290, LOC100287355, LOC100287539, LOC100287808, LOC100287856, LOC100288001, LOC100288073, LOC100288097,
LOC100288123, LOC100288172, LOC100288233, LOC100288416, LOC100288590, LOC100288637, LOC100288803, LOC100289091, LOC100289206, LOC100289230, LOC100310782, LOC100418723, LOC100418768, LOC100418888, LOC100419073, LOC100419293, LOC100419318, LOC100419506, LOC100419512, LOC100419515, LOC100419562, LOC100419572, LOC100419615, LOC100419624, LOC100419668,
LOC100419685, LOC100419712, LOC100419713, LOC100419847, LOC100419859, LOC100419912, LOC100419928, LOC100419977, LOC100420011, LOC100420066, LOC100420119, LOC100420127, LOC100420228, LOC100420321, LOC100420385, LOC100420386, LOC100420423, LOC100420424, LOC100420466, LOC100420514, LOC100420531, LOC100420532, LOC100420540, LOC100420647, LOC100420680,
LOC100420683, LOC100420707, LOC100420746, LOC100420765, LOC100420800, LOC100420801, LOC100420899, LOC100420930, LOC100420966, LOC100420990, LOC100421028, LOC100421093, LOC100421100, LOC100421116, LOC100421126, LOC100421165, LOC100421173, LOC100421202, LOC100421257, LOC100421259, LOC100421273, LOC100421386, LOC100421400, LOC100421402, LOC100421465,
LOC100421468, LOC100421622, LOC100421646, LOC100421658, LOC100421667, LOC100421674, LOC100421751, LOC100421775, LOC100421842, LOC100421868, LOC100422225, LOC100422300, LOC100422398, LOC100422399, LOC100422497, LOC100422513, LOC100422519, LOC100422528, LOC100422548, LOC100422564, LOC100422614, LOC100422671, LOC100422687, LOC100500719, LOC100505774,
LOC100505782, LOC100505942, LOC100506235, LOC100506271, LOC100506405, LOC100506474, LOC100506551, LOC100506929, LOC100507053, LOC100507250, LOC100507336, LOC100507384, LOC100507562, LOC100533622, LOC100533631, LOC100533653, LOC100533667, LOC100533679, LOC100533727, LOC100533848, LOC100533852, LOC100533997, LOC100631243, LOC100652758, LOC100652967,
LOC100996385, LOC100996437, LOC100996660, LOC100996696, LOC100996792, LOC101060000, LOC101060042, LOC101926907, LOC101926948, LOC101926964, LOC101927040, LOC101927093, LOC101927143, LOC101927164, LOC101927253, LOC101927259, LOC101927269, LOC101927344, LOC101927377, LOC101927410, LOC101927413, LOC101927434, LOC101927468, LOC101927495, LOC101927511,
LOC101927513, LOC101927551, LOC101927557, LOC101927572, LOC101927588, LOC101927605, LOC101927608, LOC101927609, LOC101927661, LOC101927687, LOC101927692, LOC101927702, LOC101927708, LOC101927727, LOC101927769, LOC101927793, LOC101927798, LOC101927822, LOC101927825, LOC101927896, LOC101927993, LOC101928008, LOC101928053, LOC101928093, LOC101928107,
LOC101928188, LOC101928253, LOC101928266, LOC101928295, LOC101928335, LOC101928389, LOC101928401, LOC101928450, LOC101928475, LOC101928495, LOC101928499, LOC101928525, LOC101928532, LOC101928557, LOC101928618, LOC101928627, LOC101928682, LOC101928708, LOC101928733, LOC101928782, LOC101928796, LOC101928844, LOC101928893, LOC101928894, LOC101928924,
LOC101928965, LOC101928994, LOC101929073, LOC101929104, LOC101929106, LOC101929141, LOC101929270, LOC101929305, LOC101929308, LOC101929372, LOC101929408, LOC101929457, LOC101929460, LOC101929488, LOC101929494, LOC101929536, LOC101929538, LOC101929566, LOC101929577, LOC101929609, LOC101929657, LOC101929698, LOC101929718, LOC101930276, LOC102546299,
LOC102606466, LOC102723305, LOC102723324, LOC102723335, LOC102723413, LOC102723544, LOC102723566, LOC102723604, LOC102723834, LOC102723838, LOC102723878, LOC102723944, LOC102723971, LOC102724023, LOC102724087, LOC102724135, LOC102724159, LOC102724178, LOC102724323, LOC102724428, LOC102724434, LOC102724446, LOC102724551, LOC102724624, LOC102724684,
LOC102724710, LOC102724877, LOC105274304, LOC105369147, LOC105369167, LOC105369187, LOC105369306, LOC105369329, LOC105369515, LOC105369558, LOC105369595, LOC105369728, LOC105369885, LOC105369908, LOC105369911, LOC105370024, LOC105370047, LOC105370061, LOC105370103, LOC105370455, LOC105370473, LOC105370532, LOC105370645, LOC105370670, LOC105370769,
LOC105370777, LOC105370791, LOC105370792, LOC105370802, LOC105370887, LOC105370906, LOC105370921, LOC105370941, LOC105370947, LOC105370969, LOC105370997, LOC105371009, LOC105371022, LOC105371046, LOC105371062, LOC105371083, LOC105371200, LOC105371240, LOC105371279, LOC105371430, LOC105371559, LOC105371574, LOC105371580, LOC105371597, LOC105371712,
LOC105371735, LOC105371757, LOC105371762, LOC105371773, LOC105371789, LOC105371824, LOC105371887, LOC105371899, LOC105371956, LOC105371993, LOC105372035, LOC105372040, LOC105372041, LOC105372066, LOC105372068, LOC105372107, LOC105372143, LOC105372146, LOC105372155, LOC105372165, LOC105372244, LOC105372253, LOC105372266, LOC105372295, LOC105372321,
LOC105372424, LOC105372430, LOC105372435, LOC105372441, LOC105372480, LOC105372524, LOC105372558, LOC105372703, LOC105372705, LOC105372710, LOC105372725, LOC105372753, LOC105372969, LOC105372988, LOC105373314, LOC105373346, LOC105373352, LOC105373373, LOC105373411, LOC105373418, LOC105373496, LOC105373757, LOC105373888, LOC105373953, LOC105373974,
LOC105374042, LOC105374088, LOC105374235, LOC105374328, LOC105374629, LOC105374645, LOC105374655, LOC105374768, LOC105374796, LOC105374901, LOC105374971, LOC105374974, LOC105374989, LOC105375070, LOC105375115, LOC105375168, LOC105375303, LOC105375341, LOC105375342, LOC105375589, LOC105375610, LOC105375614, LOC105375623, LOC105375635, LOC105375671,
LOC105375743, LOC105375750, LOC105375753, LOC105375781, LOC105375903, LOC105375924, LOC105375977, LOC105376060, LOC105376292, LOC105376314, LOC105376412, LOC105376429, LOC105376713, LOC105376805, LOC105376892, LOC105376944, LOC105377155, LOC105377203, LOC105377261, LOC105377329, LOC105377603, LOC105377730, LOC105377797, LOC105377858, LOC105378044,
LOC105378289, LOC105378305, LOC105378482, LOC105378798, LOC105378933, LOC105379030, LOC105379109, LOC105379196, LOC105379327, LOC105379699, LOC105379829, LOC107984010, LOC107984195, LOC107984367, LOC107984399, LOC107984588, LOC107984643, LOC107984784, LOC107984827, LOC107984851, LOC107984918, LOC107984948, LOC107984970, LOC107985020, LOC107985028,
LOC107985101, LOC107985122, LOC107985380, LOC107985532, LOC107985535, LOC107985643, LOC107985688, LOC107985789, LOC107985876, LOC107986208, LOC107986237, LOC107986277, LOC107986281, LOC107986337, LOC107986400, LOC107986453, LOC107986768, LOC107986822, LOC107986951, LOC107987014, LOC107987282, LOC110467521, LOC110467522, LOC110467523, LOC112267992,
LOC112268032, LOC112268136, LOC112268173, LOC112268176, LOC112268198, LOC112268270, LOC112268411, LOC115308161, LOC117779438, LOC119746555, LOC121627959, LOC122455340, LOC122526780, LOC124900178, LOC124900183, LOC124900186, LOC124900188, LOC124900192, LOC124900193, LOC124900198, LOC124900202, LOC124900203, LOC124900208, LOC124900210, LOC124900212,
LOC124900217, LOC124900219, LOC124900220, LOC124900224, LOC124900227, LOC124900228, LOC124900229, LOC124900243, LOC124900245, LOC124900256, LOC124900264, LOC124900265, LOC124900268, LOC124900269, LOC124900270, LOC124900271, LOC124900275, LOC124900277, LOC124900283, LOC124900284, LOC124900285, LOC124900291, LOC124900293, LOC124900297, LOC124900305,
LOC124900306, LOC124900313, LOC124900316, LOC124900318, LOC124900320, LOC124900322, LOC124900324, LOC124900325, LOC124900327, LOC124900329, LOC124900339, LOC124900361, LOC124900364, LOC124900369, LOC124900370, LOC124900372, LOC124900375, LOC124900376, LOC124900379, LOC124900394, LOC124900395, LOC124900396, LOC124900399, LOC124900400, LOC124900406,
LOC124900409, LOC124900411, LOC124900414, LOC124900419, LOC124900421, LOC124900423, LOC124900424, LOC124900425, LOC124900428, LOC124900430, LOC124900431, LOC124900437, LOC124900443, LOC124900446, LOC124900449, LOC124900450, LOC124900452, LOC124900453, LOC124900457, LOC124900469, LOC124900472, LOC124900473, LOC124900476, LOC124900481, LOC124900493,
LOC124900494, LOC124900504, LOC124900521, LOC124900524, LOC124900529, LOC124900530, LOC124900531, LOC124900536, LOC124900540, LOC124900541, LOC124900542, LOC124900551, LOC124900554, LOC124900555, LOC124900559, LOC124900561, LOC124900562, LOC124900637, LOC124900638, LOC124900792, LOC124900824, LOC124900838, LOC124900883, LOC124900916, LOC124901020,
LOC124901051, LOC124901165, LOC124901189, LOC124901196, LOC124901197, LOC124901220, LOC124901355, LOC124901405, LOC124901409, LOC124901449, LOC124901526, LOC124901582, LOC124901619, LOC124901856, LOC124901861, LOC124901990, LOC124902013, LOC124902062, LOC124902105, LOC124902108, LOC124902178, LOC124902280, LOC124902324, LOC124902338, LOC124902453,
LOC124902477, LOC124902537, LOC124902542, LOC124902573, LOC124902595, LOC124902623, LOC124902629, LOC124902723, LOC124902727, LOC124902769, LOC124902815, LOC124902828, LOC124902860, LOC124902923, LOC124902940, LOC124902964, LOC124902995, LOC124903026, LOC124903031, LOC124903037, LOC124903074, LOC124903101, LOC124903372, LOC124903398, LOC124903420,
LOC124903523, LOC124903574, LOC124903587, LOC124903615, LOC124903629, LOC124903667, LOC124903670, LOC124903750, LOC124903770, LOC124903852, LOC124903931, LOC124903956, LOC124904039, LOC124904048, LOC124904072, LOC124904116, LOC124904117, LOC124904137, LOC124904153, LOC124904154, LOC124904242, LOC124904332, LOC124904362, LOC124904411, LOC124904434,
LOC124904478, LOC124904522, LOC124904535, LOC124904542, LOC124904544, LOC124904546, LOC124904553, LOC124904582, LOC124904585, LOC124904613, LOC124904631, LOC124904634, LOC124904640, LOC124904642, LOC124904686, LOC124904695, LOC124904710, LOC124904715, LOC124904795, LOC124904802, LOC124904806, LOC124904809, LOC124904812, LOC124904813, LOC124904863,
LOC124904880, LOC124904882, LOC124904890, LOC124904917, LOC124904963, LOC124904965, LOC124904972, LOC124904974, LOC124904975, LOC124904983, LOC124905040, LOC124905065, LOC124905068, LOC124905069, LOC124905092, LOC124905119, LOC124905134, LOC124905170, LOC124905171, LOC124905176, LOC124905258, LOC124905266, LOC124905271, LOC124905716, LOC124905951,
LOC124906002, LOC124906013, LOC124906135, LOC124906140, LOC124906141, LOC124906143, LOC124906145, LOC124906147, LOC124906196, LOC124906209, LOC124906280, LOC124906339, LOC124906340, LOC124906346, LOC124906377, LOC124906378, LOC124906685, LOC124906712, LOC124906892, LOC124907725, LOC124907748, LOC124907878, LOC124907880, LOC124907890, LOC124907978,
LOC124908064, LOC124909376, LOC124909383, LOC124909425, LOC127814295, LOC154449, LOC158434, LOC283038, LOC283299, LOC283683, LOC284788, LOC284798, LOC286177, LOC317727, LOC339666, LOC339685, LOC339966, LOC340512, LOC345471, LOC347097, LOC375196, LOC388248, LOC388282, LOC389199, LOC389602,
LOC390251, LOC390282, LOC390332, LOC390846, LOC391092, LOC391674, LOC391711, LOC391768, LOC392145, LOC392266, LOC392787, LOC400026, LOC400347, LOC400622, LOC400748, LOC401442, LOC401957, LOC402192, LOC403312, LOC440180, LOC441239, LOC441887, LOC442427, LOC442497, LOC613206,
LOC642361, LOC643307, LOC643381, LOC644269, LOC644909, LOC645967, LOC646012, LOC646548, LOC647132, LOC728488, LOC729654, LOC729732, LOC730098, LOC730338, LOC730668, LOC780529, LOC93429, LOC93463, LOH12CR2, LOLI1, LONP1, LONP2, LONRF1, LONRF2, LONRF2P1,
LONRF3, LOX, LOXHD1, LOXL1, LOXL1-AS1, LOXL2, LOXL2-AS1, LOXL3, LOXL4, LPAR1, LPAR2, LPAR3, LPAR5, LPAR6, LPCAT1, LPCAT2, LPCAT2BP, LPCAT3, LPCAT4, LPGAT1, LPGAT1-AS1, LPIN1, LPIN2, LPIN3, LPL,
LPO, LPP, LPP-AS2, LPXN, LRAT, LRATD1, LRATD2, LRBA, LRBA-AS1, LRCH1, LRCH3, LRCH4, LRCOL1, LRFN2, LRFN3, LRFN4, LRFN5, LRG1, LRGUK, LRIF1, LRIG1, LRIG2, LRIG2-DT, LRIG3, LRIG3-DT,
LRMDA, LRP1, LRP1-AS, LRP10, LRP11, LRP11-AS1, LRP12, LRP1B, LRP2, LRP2BP, LRP3, LRP4, LRP4-AS1, LRP5, LRP5L, LRP6, LRP8, LRPAP1, LRPPRC, LRR1, LRRC1, LRRC1-DT, LRRC10, LRRC10B, LRRC14,
LRRC14B, LRRC15, LRRC17, LRRC2, LRRC2-AS1, LRRC20, LRRC23, LRRC24, LRRC25, LRRC26, LRRC27, LRRC28, LRRC3, LRRC3-DT, LRRC30, LRRC32, LRRC32-AS1, LRRC34, LRRC36, LRRC37A11P, LRRC37A14P, LRRC37A16P, LRRC37A17P, LRRC37A3, LRRC37A5P,
LRRC37A6P, LRRC37A7P, LRRC37B, LRRC38, LRRC3B, LRRC4, LRRC40, LRRC41, LRRC42, LRRC43, LRRC45, LRRC46, LRRC47, LRRC49, LRRC4B, LRRC4C, LRRC51, LRRC52, LRRC52-AS1, LRRC56, LRRC57, LRRC58, LRRC59, LRRC61, LRRC63,
LRRC69, LRRC7, LRRC7-AS1, LRRC71, LRRC72, LRRC73, LRRC74B, LRRC75A, LRRC75B, LRRC77P, LRRC78P, LRRC8A, LRRC8B, LRRC8C, LRRC8C-DT, LRRC8D, LRRC8E, LRRC9, LRRCC1, LRRD1, LRRFIP1, LRRFIP2, LRRIQ1, LRRIQ3, LRRK1,
LRRK2, LRRN1, LRRN2, LRRN3, LRRN4, LRRTM1, LRRTM3, LRRTM4, LRSAM1, LRTM1, LRTM2, LRWD1, LSAMP, LSG1, LSINCT5, LSM1, LSM10, LSM11, LSM12, LSM14A, LSM14B, LSM2, LSM3, LSM4, LSM5,
LSM6, LSM7, LSM8, LSMEM1, LSP1, LSP1P4, LSR, LSS, LST1, LTA, LTA4H, LTAP1, LTB4R, LTB4R2, LTBP1, LTBP2, LTBP3, LTBP4, LTBR, LTC4S, LTF, LTK, LTN1, LTO1, LTO1P1,
LTV1, LUADT1, LUARIS, LUC7L, LUC7L2, LUC7L3, LUCAT1, LUNAR1, LURAP1, LURAP1L, LURAP1L-AS1, LUZP1, LUZP2, LVRN, LXN, LY6D, LY6E, LY6G5B, LY6G5C, LY6G6C, LY6G6D, LY6K, LY6L, LY6S-AS1, LY75,
LY75-CD302, LY86, LY86-AS1, LY9, LYAR, LYG1, LYL1, LYN, LYNX1, LYPD1, LYPD2, LYPD3, LYPD4, LYPD5, LYPD6, LYPD6B, LYPD8, LYPLA1, LYPLA2, LYPLAL1, LYPLAL1-DT, LYRM1, LYRM2, LYRM4, LYRM4-AS1,
LYRM7, LYRM9, LYSET, LYSMD1, LYSMD2, LYSMD3, LYSMD4, LYST, LYZ, LYZL6, LZIC, LZTFL1, LZTR1, LZTS1, LZTS2, LZTS3, M1AP, M6PR, MAB21L1, MAB21L3, MAB21L4, MACC1, MACF1, MACIR, MACO1,
MACROD1, MACROD2, MACROD2-AS1, MACROH2A1, MACROH2A2, MAD1L1, MAD2L1, MAD2L1BP, MAD2L2, MADCAM1, MADD, MAEA, MAEL, MAF, MAF1, MAFA, MAFA-AS1, MAFB, MAFF, MAFG, MAFK, MAFTRR, MAG, MAGEA1, MAGEA10,
MAGEA11, MAGEA12, MAGEA4, MAGEA8, MAGEB1, MAGEB10, MAGEB16, MAGEB17, MAGEB2, MAGEC1, MAGEC2, MAGEC3, MAGED1, MAGED2, MAGEE1, MAGEE2, MAGEF1, MAGEH1, MAGI1, MAGI1-IT1, MAGI2, MAGI2-AS3, MAGI3, MAGIX, MAGOH,
MAGOH-DT, MAGOHB, MAGT1, MAHAC, MAIP1, MAJIN, MAK, MAK16, MAL, MAL2, MALAT1, MALL, MALRD1, MALSU1, MALT1, MALT1-AS1, MAMDC2, MAMDC2-AS1, MAML1, MAML2, MAML3, MAMLD1, MAMSTR, MAN1A1, MAN1A2,
MAN1B1, MAN1B1-DT, MAN1C1, MAN2A1, MAN2A2, MAN2B1, MAN2B2, MAN2C1, MANBA, MANBAL, MANCR, MANEA, MANEA-DT, MANEAL, MANEALP1, MANF, MANSC1, MANSC4, MAOA, MAOB, MAP1A, MAP1B, MAP1LC3A, MAP1LC3B, MAP1LC3B2,
MAP1LC3C, MAP1S, MAP2, MAP2K1, MAP2K2, MAP2K3, MAP2K4, MAP2K4P1, MAP2K5, MAP2K5-DT, MAP2K6, MAP2K7, MAP3K1, MAP3K10, MAP3K11, MAP3K12, MAP3K13, MAP3K14, MAP3K15, MAP3K19, MAP3K2, MAP3K20, MAP3K20-AS1, MAP3K21, MAP3K3,
MAP3K4, MAP3K4-AS1, MAP3K5, MAP3K6, MAP3K7, MAP3K7CL, MAP3K8, MAP3K9, MAP3K9-DT, MAP4, MAP4K1, MAP4K1-AS1, MAP4K2, MAP4K3, MAP4K3-DT, MAP4K4, MAP4K5, MAP6, MAP6D1, MAP7, MAP7-AS1, MAP7D1, MAP7D2, MAP7D3, MAP9,
MAPDA, MAPK1, MAPK10, MAPK11, MAPK12, MAPK13, MAPK14, MAPK15, MAPK1IP1L, MAPK3, MAPK4, MAPK6, MAPK6-DT, MAPK7, MAPK8, MAPK8IP1, MAPK8IP1P1, MAPK8IP2, MAPK8IP3, MAPK9, MAPK9-DT, MAPKAP1, MAPKAPK2, MAPKAPK3, MAPKAPK5,
MAPKAPK5-AS1, MAPKBP1, MAPRE1, MAPRE2, MAPRE3, MAPT, MAPT-IT1, MARCHF1, MARCHF10, MARCHF10-AS1, MARCHF10-DT, MARCHF11, MARCHF11-AS1, MARCHF2, MARCHF3, MARCHF4, MARCHF5, MARCHF6, MARCHF6-DT, MARCHF7, MARCHF8, MARCHF9, MARCKS, MARCKSL1, MARCO,
MARCOL, MARF1, MARK1, MARK2, MARK2P11, MARK2P12, MARK2P13, MARK2P19, MARK2P5, MARK3, MARK4, MARS1, MARS2, MARVELD1, MARVELD2, MARVELD3, MAS1L, MASCRNA, MASP1, MASP2, MAST1, MAST2, MAST3, MAST4, MASTL,
MAT1A, MAT2A, MAT2B, MATCAP1, MATCAP2, MATK, MATN1, MATN1-AS1, MATN2, MATN3, MATN4, MATR3, MAU2, MAVS, MAX, MAZ, MB, MB21D2, MBD1, MBD2, MBD3, MBD3L1, MBD4, MBD5, MBD6,
MBIP, MBL1P, MBLAC1, MBLAC2, MBNL1, MBNL1-AS1, MBNL2, MBNL3, MBOAT1, MBOAT2, MBOAT7, MBP, MBTD1, MBTPS1, MBTPS2, MC1R, MC3R, MC5R, MCAM, MCAT, MCC, MCCC1, MCCC2, MCCD1, MCCD1P1,
MCEE, MCEMP1, MCF2, MCF2L, MCF2L2, MCF2L2P1, MCFD2, MCFD2-AS1, MCHR1, MCHR2, MCHR2-AS1, MCIDAS, MCL1, MCM10, MCM2, MCM3, MCM3AP, MCM3AP-AS1, MCM4, MCM5, MCM6, MCM7, MCM8, MCM8-AS1, MCM9,
MCMBP, MCMDC2, MCOLN1, MCOLN2, MCOLN3, MCPH1, MCPH1-DT, MCRIP1, MCRIP2, MCRS1, MCTP1, MCTP2, MCTS1, MCTS2, MCU, MCUB, MCUR1, MCUR1-AS1, MDC1, MDC1-AS1, MDFI, MDFIC, MDGA1, MDGA2, MDH1,
MDH1B, MDH2, MDK, MDM2, MDM4, MDN1, MDP1, MDS2, ME1, ME2, ME3, MEA1, MEAF6, MEAK7, MECOM, MECP2, MECR, MED1, MED10, MED11, MED12, MED12L, MED13, MED13L, MED14,
MED15, MED15P6, MED15P9, MED16, MED17, MED18, MED19, MED20, MED21, MED22, MED23, MED24, MED25, MED26, MED27, MED28, MED28-DT, MED29, MED30, MED31, MED4, MED6, MED7, MED8, MED9,
MEDAG, MEF2A, MEF2C, MEF2C-AS1, MEF2C-AS2, MEF2D, MEFV, MEG3, MEGF10, MEGF11, MEGF6, MEGF8, MEGF9, MEI1, MEI4, MEIG1, MEIKIN, MEIOB, MEIOC, MEIOSIN, MEIS1, MEIS1-AS2, MEIS2, MEIS3, MEIS3P2,
MELK, MELTF, MELTF-AS1, MEMO1, MEMO1P4, MEN1, MEOX1, MEOX2, MEPCE, MEPE, MERTK, MESD, MESP1, MESP2, MEST, MESTIT1, MET, METAP1, METAP1D, METAP2, Metazoa_SRP, METRN, METRNL, METTL1, METTL13,
METTL14, METTL14-DT, METTL15, METTL16, METTL17, METTL18, METTL21A, METTL21AP1, METTL22, METTL23, METTL25, METTL25B, METTL26, METTL27, METTL2A, METTL2B, METTL3, METTL4, METTL5, METTL6, METTL8, METTL9, MEX3A, MEX3B, MEX3C,
MEX3D, MFAP1, MFAP2, MFAP3, MFAP4, MFAP5, MFF, MFF-DT, MFGE8, MFHAS1, MFN1, MFN2, MFNG, MFRP, MFSD1, MFSD11, MFSD12, MFSD2A, MFSD2B, MFSD6, MFSD6L, MFSD8, MGA, MGAM, MGAM2,
MGARP, MGAT1, MGAT2, MGAT3, MGAT3-AS1, MGAT4A, MGAT4B, MGAT4C, MGAT4D, MGAT4EP, MGAT5, MGAT5B, MGC12916, MGC16275, MGC27382, MGLL, MGME1, MGMT, MGP, MGRN1, MGST1, MGST2, MGST3, MHENCR, MIA,
MIA2, MIA2-AS1, MIA3, MIAT, MIATNB, MIB1, MIB2, MICA, MICA-AS1, MICAL1, MICAL2, MICAL3, MICALL1, MICALL2, MICB, MICF, MICOS10, MICOS10-DT, MICOS13, MICU1, MICU2, MICU3, MID1, MID1IP1, MID2,
MIDEAS, MIDEAS-AS1, MIDN, MIEF1, MIEF2, MIEN1, MIER1, MIER2, MIER3, MIF, MIF4GD, MIF4GD-DT, MIGA1, MIGA2, MIIP, MILIP, MIMS1, MIMS2, MIMT1, MINAR1, MINCR, MINDY1, MINDY2, MINDY2-DT, MINDY3,
MINDY4, MINDY4B, MINK1, MINPP1, MIOS, MIOX, MIOXP1, MIP, MIPEP, MIPEPP3, MIPOL1, MIR1-1, MIR1-1HG, MIR100, MIR100HG, MIR101-2, MIR106B, MIR10B, MIR1180, MIR1183, MIR1184-1, MIR1185-2, MIR1203, MIR1205, MIR1206,
MIR1207, MIR1208, MIR1224, MIR1225, MIR1226, MIR1227, MIR1228, MIR1229, MIR122HG, MIR1237, MIR1238, MIR124-1HG, MIR124-2, MIR124-2HG, MIR124-3, MIR1243, MIR1244-2, MIR1244-4, MIR1249, MIR1251, MIR1252, MIR1255B2, MIR1258, MIR125A, MIR125B1,
MIR125B2, MIR126, MIR1260A, MIR1260B, MIR1261, MIR1265, MIR1269B, MIR127, MIR1273C, MIR1275, MIR1276, MIR1284, MIR1285-1, MIR1285-2, MIR1286, MIR1289-1, MIR1289-2, MIR129-1, MIR129-2, MIR1291, MIR1293, MIR1301, MIR1302-3, MIR1302-4, MIR1302-7,
MIR1303, MIR130AHG, MIR132, MIR1323, MIR133A1HG, MIR134, MIR1343, MIR135B, MIR136, MIR137HG, MIR138-1, MIR138-2, MIR139, MIR140, MIR141, MIR142HG, MIR145, MIR1470, MIR148A, MIR148B, MIR149, MIR151A, MIR152, MIR153-1, MIR1538,
MIR155HG, MIR1587, MIR17HG, MIR181A2HG, MIR181C, MIR181D, MIR184, MIR185, MIR186, MIR187, MIR190A, MIR190B, MIR191, MIR1910, MIR1915, MIR1915HG, MIR193A, MIR193B, MIR193BHG, MIR194-2HG, MIR196A1, MIR196A2, MIR1972-1, MIR1972-2, MIR199A1,
MIR199B, MIR200A, MIR200C, MIR200CHG, MIR202HG, MIR203A, MIR203B, MIR2052HG, MIR205HG, MIR208A, MIR210, MIR210HG, MIR211, MIR2113HG, MIR2115, MIR2116, MIR2117HG, MIR212, MIR218-1, MIR218-2, MIR219A1, MIR219A2HG, MIR219B, MIR2276, MIR2278,
MIR22HG, MIR23A, MIR23B, MIR2467, MIR25, MIR2681, MIR26A1, MIR26B, MIR27A, MIR27B, MIR28, MIR301B, MIR3074, MIR30A, MIR30B, MIR30C2, MIR30D, MIR30E, MIR3115, MIR3116-2, MIR3121, MIR3123, MIR3124, MIR3125, MIR3126,
MIR3127, MIR3128, MIR3131, MIR3132, MIR3134, MIR3135B, MIR3136, MIR3137, MIR3139, MIR3141, MIR3142HG, MIR3143, MIR3147, MIR3147HG, MIR3150A, MIR3150BHG, MIR3153, MIR3154, MIR3155A, MIR3155B, MIR3158-1, MIR3159, MIR3161, MIR3163, MIR3165,
MIR3168, MIR3170, MIR3174, MIR3178, MIR3180-4, MIR3180-5, MIR3181, MIR3183, MIR3185, MIR3187, MIR3188, MIR3189, MIR3190, MIR3193, MIR3194, MIR3195, MIR3196, MIR3197, MIR3199-2, MIR31HG, MIR3200, MIR3202-2, MIR320A, MIR320B1, MIR324,
MIR326, MIR328, MIR331, MIR335, MIR339, MIR33A, MIR340, MIR342, MIR345, MIR34AHG, MIR34B, MIR34C, MIR3529, MIR3591, MIR3609, MIR3611, MIR3613, MIR3619, MIR3621, MIR3622B, MIR3646, MIR3649, MIR3651, MIR3657, MIR3659,
MIR3659HG, MIR365A, MIR365BHG, MIR3660, MIR3661, MIR3663, MIR3665, MIR3667, MIR3667HG, MIR3675, MIR3677, MIR3678, MIR3680-1, MIR3680-2, MIR3681HG, MIR3682, MIR369, MIR374A, MIR375, MIR377, MIR378A, MIR378B, MIR378D2HG, MIR378F, MIR378H,
MIR378J, MIR381, MIR381HG, MIR382, MIR3909, MIR3912, MIR3913-1, MIR3913-2, MIR3914-1, MIR3914-2, MIR3918, MIR3920, MIR3926-1, MIR3926-2, MIR3928, MIR3929, MIR3934, MIR3935, MIR3936, MIR3936HG, MIR3939, MIR3943, MIR3944, MIR3945HG, MIR3972,
MIR3973, MIR3978, MIR410, MIR412, MIR422A, MIR425, MIR4251, MIR4252, MIR4254, MIR4256, MIR4258, MIR4259, MIR4262, MIR4263, MIR4265, MIR4266, MIR4270, MIR4271, MIR4276, MIR4277, MIR4279, MIR4281, MIR4282, MIR4285, MIR429,
MIR4291, MIR4292, MIR4293, MIR4294, MIR4296, MIR4300HG, MIR4306, MIR4307HG, MIR4309, MIR431, MIR4310, MIR4311, MIR4312, MIR4314, MIR4316, MIR432, MIR4322, MIR4323, MIR4325, MIR4328, MIR433, MIR4330, MIR4420, MIR4421, MIR4425,
MIR4427, MIR4433B, MIR4434, MIR4435-1, MIR4435-2, MIR4435-2HG, MIR4437, MIR4439, MIR4441, MIR4443, MIR4444-2, MIR4448, MIR4449, MIR4453HG, MIR4456, MIR4457, MIR4458HG, MIR4463, MIR4466, MIR4470, MIR4472-1, MIR4472-2, MIR4476, MIR4477A, MIR4477B,
MIR4479, MIR4480, MIR4482, MIR4483, MIR4487, MIR4488, MIR4492, MIR4497, MIR4498, MIR4499, MIR449A, MIR449B, MIR449C, MIR4500HG, MIR4502, MIR4503, MIR4504, MIR4505, MIR4507, MIR4508, MIR4510, MIR4511, MIR4512, MIR4513, MIR4515,
MIR4516, MIR4519, MIR451B, MIR4520-2, MIR4521, MIR4522, MIR4525, MIR4526, MIR4530, MIR4531, MIR4535, MIR4536-1, MIR4538, MIR454, MIR455, MIR4634, MIR4635, MIR4638, MIR4639, MIR4641, MIR4642, MIR4643, MIR4645, MIR4646, MIR4648,
MIR4655, MIR4656, MIR4661, MIR4662B, MIR4663, MIR4664, MIR4665, MIR4666A, MIR4667, MIR4668, MIR4669, MIR4670, MIR4672, MIR4673, MIR4674, MIR4675, MIR4676, MIR4681, MIR4685, MIR4686, MIR4688, MIR4689, MIR4690, MIR4692, MIR4695,
MIR4699, MIR4706, MIR4710, MIR4711, MIR4713HG, MIR4715, MIR4716, MIR4717, MIR4725, MIR4726, MIR4727, MIR4728, MIR4729, MIR4730, MIR4733, MIR4733HG, MIR4734, MIR4736, MIR4739, MIR4740, MIR4742, MIR4744, MIR4746, MIR4748, MIR4749,
MIR4754, MIR4755, MIR4756, MIR4757, MIR4765, MIR4767, MIR4769, MIR4773-2, MIR4776-2, MIR4780, MIR4783, MIR4787, MIR4790, MIR4795, MIR4796, MIR4797, MIR4799, MIR483, MIR486-1, MIR487B, MIR489, MIR490, MIR4999, MIR499A, MIR499B,
MIR5003, MIR5009, MIR503, MIR5087, MIR5088, MIR5089, MIR5091, MIR5092, MIR5093, MIR5094, MIR5100, MIR511, MIR513A1, MIR5188, MIR5189, MIR518E, MIR5191, MIR5192, MIR5194, MIR5195, MIR526A2, MIR541, MIR542, MIR544B, MIR545,
MIR548A2, MIR548A3, MIR548AJ1, MIR548AK, MIR548AL, MIR548AM, MIR548AP, MIR548AQ, MIR548AU, MIR548AV, MIR548AW, MIR548C, MIR548D1, MIR548F2, MIR548H1, MIR548H2, MIR548H3, MIR548J, MIR548K, MIR548O, MIR548X2, MIR548XHG, MIR548Z, MIR550A1, MIR550A2,
MIR550B1, MIR550B2, MIR551A, MIR554, MIR5579, MIR558, MIR5580, MIR5582, MIR5587, MIR5588, MIR5589, MIR559, MIR5590, MIR5591, MIR563, MIR567, MIR5680, MIR5684, MIR5685, MIR5688, MIR5689, MIR5689HG, MIR5690, MIR5691, MIR5692A1,
MIR5694, MIR5695, MIR5696, MIR5697, MIR5698, MIR5699, MIR570, MIR5700, MIR5702, MIR5707, MIR5708, MIR573, MIR574, MIR5787, MIR581, MIR584, MIR585, MIR587, MIR589, MIR590, MIR591, MIR593, MIR596, MIR599, MIR600HG,
MIR602, MIR603, MIR604, MIR6068, MIR6069, MIR6070, MIR6072, MIR6074, MIR6075, MIR6076, MIR6080, MIR6081, MIR6085, MIR6088, MIR6089, MIR6090, MIR610, MIR6124, MIR6127, MIR613, MIR615, MIR616, MIR6165, MIR618, MIR619,
MIR621, MIR623, MIR624, MIR625, MIR629, MIR634, MIR635, MIR638, MIR641, MIR642B, MIR643, MIR645, MIR647, MIR648, MIR6499, MIR6500, MIR6504, MIR6508, MIR6514, MIR6515, MIR659, MIR661, MIR662, MIR663B, MIR664A,
MIR665, MIR6715A, MIR6715B, MIR6719, MIR6720, MIR6722, MIR6728, MIR6729, MIR6730, MIR6735, MIR6736, MIR6737, MIR6738, MIR6739, MIR6740, MIR6745, MIR6746, MIR6747, MIR6749, MIR6752, MIR6753, MIR6754, MIR6757, MIR6759, MIR676
